Organism: Homo sapiens
Source: ChEA3 tissue library, cervix
Content: genes co-expressed with the factor in samples of this tissue

Co-expressed genes (300):
TDRP SNCB GLDC C2CD4C RP1-186E20.1 PNMA8A GJA3 C2orf72 PCSK1N PRRT4 HBQ1 RP11-436H11.1 CUX2 WASF3 HOXA2 USP44 HOXD1 TCF15 ADGRG6 TP53TG3C RNF128 PAQR9 HSP90AA1 SRXN1 AC136612.1
GABRD RP11-364B14.3 RNASEH1P1 SOX2 VTA1 KCNH2 ISM2 NF1P10 KISS1R KLHDC8A NPPC NF1P8 SPRY1 OTOL1 MAGEA4 TMEM179 NALF2 CNN2 AC133551.1 NEBL DCDC2 RAB39B DEFB134 CA8 RGS4
KIF1A MMRN1 HMX1 TP53TG3F KAAG1 CBLN1 BEND4 RP11-510P12.1 SEMA3D FAM169A PPP1R1A LIN28B GRID2 AC243734.1 MKNK2P1 CT476828.21 CT476828.5 HMGB3P18 MRPS36P5 AC092013.1 LLNLR-285B5.1 SOX8 CAMKV LRRC20 RP11-191H23.1
GATA4 GS1-600G8.4 ENTREP2 TINAG ZNF730 MED15P8 TBC1D3P1 RP11-129H15.1 TP53TG3GP RP11-420O16.2 KIF5A FOXO1B OR8A1 RP11-47A17.2 DNAJB1 ISYNA1 DASS-161H22.6 GLS2 FKBP1B RP5-961K14.1 RP5-1033K19.2 MAGEE1 HCRTR2 RP11-536C10.17 GID8
HSPA1B CACNG7 SYT3 RBM11 UBC CLUHP4 ACOT7 ZNF280A SUMO1P1 AGGF1P1 ZFP36L1 ZNF878 PALM3 MYOM2 GPC3 TUBB2B SLC8A2 RP11-404K5.1 TMEM183AP1 AKIRIN1 NLRP4 PCDH20 NR5A2 CDRT15P10 SP3P
MAGEC1 CBFB KHSRPP1 TMEM88 CYP1D1P NAP1L2 ATXN3L NUDT11 PSMD12 PAX2 GPR19 OLIG2 MACROH2A2 NMBR TP53TG3B RP11-432M8.17 IGLON5 C2orf69P1 AGGF1P2 CCT7P2 POM121L2 PLS1 TUBB4A IGFBPL1 ZNF705G
CES5AP1 RP11-15H7.2 SPRY4 CCDC63 KIF5C OLFM3 SPMIP2 CSNK2A1 CTNNA3 NKAIN1P1 BTG4 PPM1E ZSCAN1 ELOCP18 PRR36 XXBAC-BPG32J3.22 SLC32A1 SLC25A5P7 CYP26A1 IGHV2OR16-5 MEIOB CARD18 RP11-1365D11.1 KASH5 KCTD17
OTX2 ERHP2 KCNQ2 MYOZ2 VSTM2L PREP PFN2 BEX1 ZNF518B HOXA4 SMIM17 LRRC53 ABCE1 NMS TTC9 APBB2 SEMA3E DBNDD2 HMGA2 PIANP DRD5P2 ZNF705D PARP1P2 CDK5R1 RP11-165D20.1
MLLT10P2 MED12L CTSV MAGEA10 DUX4L19 GSTM3P1 NLRP2 GSTP1 VAX1 TGIF2LX EFNB3 DSCR4 RP11-261B23.1 TMEM125 CRK SRC ZNF658B HSPA8 SCG2 SLC35F2 CH17-13I23.1 LRRC1 GNAQP1 RP11-536P16.5 B4GALT5
CLIC4P3 C18orf54 CLUHP5 GNAT3 NAA15 REEP3 TOX CH507-236L23.2 CH507-338C24.2 PTGES3 POLR3G HMGB1 APBA2 NF1P7 ZNF705CP CFAP77 RPE65 NXT2 DCAF7 HOXA1 RP11-81H14.4 TOM1L2 SUPT16H LDHBP3 PDE4DIPP1
CCND1 LMNB2 DRD5 MDFI PHYHIPL PLPBP FOXD1 HTR6 EMP1 LINGO1 SCGB3A2 RP11-257I8.1 MGARP MYEF2 SYN1 RNASEH1P2 GPC4 MAB21L2 ACTG1P22 MBOAT2 GNPNAT1 DCK RPL29P23 NEK2P4 SCAMP5
TRIM48 TPD52L2 PSMD2 TRNP1 ERBB4 ZNF287 GRIP1 RP11-746M1.2 ELOVL4 STEAP1 SIX1 PAFAH1B2 UBE2V1 KLRG2 ANKRD20A10P GAP43 DUX4L9 OCLN AC104073.1 FHOD3 REEP2 PRKCQ CDH18 RP11-763B22.7 ZNF849P

Transcription factor: BARX2 (BARX homeobox 2)
